LINC00242 (Homo sapiens): relations recorded in curated interaction databases

LINC00242 interacts with KRTAP10-7 (IntAct/BioGRID) [PMID 25416956].